# lipoprotein lipase activity

Organism: Sus scrofa
Source: Gene Ontology annotations
Aspect: molecular function
Evidence codes: IBA biological aspect of ancestor; IEA electronic annotation; ISS sequence or structural similarity

Catalysis of the reaction: triacylglycerol + H2O = diacylglycerol + a carboxylate, where the triacylglycerol is part of a lipoprotein. May also hydrolyze diacylglycerol and phospholipids present in lipoproteins.

Genes annotated directly (2):
- LIPG (lipase G, endothelial type): enables, IEA; IBA
- LPL (lipoprotein lipase): enables, IEA; IBA; ISS

Genes annotated directly: enables, IBA (6):
- DAGLA (diacylglycerol lipase alpha)
- PNLIPRP3 (pancreatic lipase related protein 3)
- LIPC (lipase C, hepatic type)
- PNLIPRP1 (pancreatic lipase related protein 1)
- PNLIP (pancreatic lipase)
- PNLIPRP2 (pancreatic lipase related protein 2)

Identifier: GO:0004465
Parent terms: is a triacylglycerol lipase activity
